microRNA: rno-miR-434-3p
Species: Rattus norvegicus
Database: miRDB v6.0
Method: targets predicted by MirTarget, scored from 50 to 100; a score above 80 is most likely real

Predicted targets, score 80 to 90 (22):
- Gmfb (glia maturation factor, beta)
- Nck1 (NCK adaptor protein 1)
- Eif4enif1 (eukaryotic translation initiation factor 4E nuclear import factor 1)
- Nt5c3b (5'-nucleotidase, cytosolic IIIB)
- Tmem68 (transmembrane protein 68)
- Sele (selectin E)
- Hist3h2ba (histone cluster 3, H2ba)
- Adam30 (ADAM metallopeptidase domain 30)
- Eps8l1 (EPS8 signaling adaptor L1)
- Supt4h1 (SPT4 homolog, DSIF elongation factor subunit)
- Siglecf (sialic acid binding Ig-like lectin F)
- Ankfy1 (ankyrin repeat and FYVE domain containing 1)
- Taf5 (TATA-box binding protein associated factor 5)
- Hps4 (HPS4, biogenesis of lysosomal organelles complex 3 subunit 2)
- Lrrc56 (leucine rich repeat containing 56)
- Smg9 (SMG9 nonsense mediated mRNA decay factor)
- Dcaf6 (DDB1 and CUL4 associated factor 6)
- Gsap (gamma-secretase activating protein)
- Ap5b1 (adaptor related protein complex 5 subunit beta 1)
- Serf2 (small EDRK-rich factor 2)
- Ehhadh (enoyl-CoA hydratase and 3-hydroxyacyl CoA dehydrogenase)
- Bet1 (Bet1 golgi vesicular membrane trafficking protein)

Predicted targets, score 90 to 100 (6):
- Ccnj (cyclin J)
- Smim15 (small integral membrane protein 15)
- Kif5c (kinesin family member 5C)
- Trmt112 (tRNA methyltransferase activator subunit 11-2)
- Cyp26b1 (cytochrome P450, family 26, subfamily b, polypeptide 1)
- Tmem252 (transmembrane protein 252)
